Organism: Homo sapiens
Source: Gene Ontology annotations
Aspect: cellular component
Evidence codes: IBA biological aspect of ancestor; IDA direct assay; IEA electronic annotation; IMP mutant phenotype; ISS sequence or structural similarity; NAS non-traceable author statement; TAS traceable author statement

Genes annotated directly (14):
- ATP7A (ATPase copper transporting alpha): located in, IMP PMID:9817923
- CLRN1 (clarin 1): located in, IEA
- FURIN (furin, paired basic amino acid cleaving enzyme): located in, IDA PMID:15078902
- GOPC (golgi associated PDZ and coiled-coil motif containing): is active in, IBA | located in, NAS PMID:11384996; IDA PMID:11707463
- IGF2R (insulin like growth factor 2 receptor): located in, IDA PMID:15078902
- RAB14 (RAB14, member RAS oncogene family): located in, ISS
- RAB27B (RAB27B, member RAS oncogene family): located in, IDA PMID:19966785
- RAB8A (RAB8A, member RAS oncogene family): is active in, IBA | located in, IEA
- SLC2A4 (solute carrier family 2 member 4): located in, IEA
- SORT1 (sortilin 1): located in, IEA; ISS (part of adipocyte) PMID:15992544
- SPG21 (SPG21 abhydrolase domain containing, maspardin): is active in, IBA | located in, IDA PMID:11113139
- STEAP2 (STEAP2 metalloreductase): located in, IDA PMID:12095985
- TMED10 (transmembrane p24 trafficking protein 10): located in, ISS
- TMED9 (transmembrane p24 trafficking protein 9): located in, TAS PMID:9527489

Genes annotated directly: is active in, IBA (4):
RAB12, RAB13, RAB8B, TGOLN2

Further genes annotated to more specific terms (22):
AP2A1 CLTA AP1S1 CLBA1 CLTCL1 NCALD CLTC AFTPH AP1G1 AP1B1 AP2B1 NRGN AP1M2 AP1S3 AP4B1 SYNRG AP1S2 RASSF9 SLC18A3 CLTB AP1G2 AP1M1

GO term: trans-Golgi network transport vesicle
A vesicle that mediates transport between the trans-Golgi network and other parts of the cell.
Identifier: GO:0030140
Synonyms: TGN transport vesicle; trans-Golgi network constitutive secretory pathway transport vesicle
Parent terms: is a Golgi-associated vesicle; is a transport vesicle; is a clathrin-coated vesicle
Child terms with annotated genes: trans-Golgi network transport vesicle membrane (22)
